negative regulation of nephron tubule epithelial cell differentiation
Gallus gallus, Gene Ontology annotations

Any process that decreases the frequency, rate or extent of nephron tubule epithelial cell differentiation.

Identifier: GO:0072183
Parent terms: is a regulation of nephron tubule epithelial cell differentiation; is a negative regulation of kidney development; is a negative regulation of epithelial cell differentiation involved in kidney development
Regulates: negatively regulates nephron tubule epithelial cell differentiation
Aspect: biological process
Evidence codes: IEA electronic annotation

Genes annotated directly (1):
- OSR1 (odd-skipped related transciption factor 1): involved in, IEA
